# positive regulation of action potential

Organism: Mus musculus
Source: Gene Ontology annotations
Aspect: biological process
Evidence codes: IBA biological aspect of ancestor; IDA direct assay; IEA electronic annotation; IMP mutant phenotype; ISO sequence orthology; TAS traceable author statement

Any process that activates or increases the frequency, rate or extent of action potential creation, propagation or termination. This typically occurs via modulation of the activity or expression of voltage-gated ion channels.

Genes annotated directly (5):
- Ank3 (ankyrin 3, epithelial): involved in, TAS PMID:16525039
- Ffar3 (free fatty acid receptor 3): acts upstream of or within, IMP (occurs in sympathetic neuron; positively regulates action potential) PMID:21518883
- Nps (neuropeptide S): acts upstream of or within, IDA PMID:21437203 | involved in, IBA
- Slc9a1 (solute carrier family 9 (sodium/hydrogen exchanger), member 1): involved in, ISO; IEA
- Tacr1 (tachykinin receptor 1): involved in, ISO; IEA

Genes annotated directly: involved in, ISO (7):
Tnf, Kcnip1, Tac1, Hnrnpa1, Pawr, Adra1a, Scn5a

Further genes annotated to more specific terms (4):
- Rapgef4 (Rap guanine nucleotide exchange factor (GEF) 4)
- Gba1 (glucosylceramidase beta 1)
- Cntnap2 (contactin associated protein-like 2)
- Trpm4 (transient receptor potential cation channel, subfamily M, member 4)

Identifier: GO:0045760
Synonyms: up regulation of action potential; up-regulation of action potential; upregulation of action potential
Parent terms: is a positive regulation of biological process; is a regulation of action potential
Regulates: positively regulates action potential
Child terms with annotated genes: positive regulation of atrial cardiac muscle cell action potential (1); positive regulation of neuronal action potential (4)
